nad(p)+ transhydrogenase (b-specific) activity
Homo sapiens, Harmonizome dataset GO Molecular Function Annotations 2015

Catalysis of the reaction: NADPH + H+ + NAD+ = NADP+ + NADH + H+, driving the transfer of a solute or solutes from one side of a membrane to the other. In the course of the reaction (left to right) one H atom is transferred from inside the cell to outside. The reaction is B-specific (i.e. the pro-S hydrogen is transferred from the 4-position of reduced nicotinamide cofactor) with respect to both NAD+ and NADP+. (Gene Ontology, GO_0003957)

Link: http://amigo.geneontology.org/amigo/term/GO:0003957
Set type: molecular function

Genes (1):
- NNT (nicotinamide nucleotide transhydrogenase)
